Organism: Rattus norvegicus
Source: Alliance of Genome Resources disease annotations
Evidence codes: IEA electronic annotation

Associated genes (1):
- Dnajb13 (DnaJ heat shock protein family (Hsp40) member B13): implicated via orthology, IEA based on DNAJB13 (Hsa)

Disease: primary ciliary dyskinesia 34
A primary ciliary dyskinesia that is characterized by autosomal recessive inheritance with childhood onset of recurrent sinopulmonary infections and male infertility and has material basis in homozygous mutation in the DNAJB13 gene on chromosome 11q13.
Identifier: DOID:0110610
Synonyms: CILD34; CILIARY DYSKINESIA, PRIMARY, 34, WITHOUT SITUS INVERSUS
Parent terms: is a primary ciliary dyskinesia
